Disease: varicocele
Species: Rattus norvegicus
Database: Rat Genome Database disease ontology annotations
Description: A condition characterized by the dilated tortuous veins of the SPERMATIC CORD with a marked left-sided predominance. Adverse effect on male fertility occurs when varicocele leads to an increased scrotal (and testicular) temperature and reduced testicular volume.
Identifier: DOID:12337
Synonyms: scrotal varices; Varicoceles
Parent terms: is a vascular disease; is a male reproductive system disease; is a pelvic varices
Evidence codes: IEP expression pattern; ISO sequence orthology

Genes annotated directly (11):
- Casp9 (caspase 9): IEP PMID:19145435
- Ehmt1 (euchromatic histone lysine methyltransferase 1): ISO from ClinVar PMID:25741868
- Fas (Fas cell surface death receptor): IEP PMID:16616089
- Hif1a (hypoxia inducible factor 1 subunit alpha): IEP PMID:25095617
- Hmox1 (heme oxygenase 1): severity, ISO PMID:15878918
- Hsp90aa1 (heat shock protein 90 alpha family class A member 1): treatment, IEP PMID:36644941
- Hspd1 (heat shock protein family D (Hsp60) member 1): IEP PMID:15804863
- Il1a (interleukin 1 alpha): IEP PMID:16616101
- Il1b (interleukin 1 beta): IEP PMID:16616101
- Pdcd10 (programmed cell death 10): IEP PMID:19647235
- Tsc2 (TSC complex subunit 2): ISO from ClinVar PMID:25741868
